Factor: ZNF618 (zinc finger protein 618)
Species: Homo sapiens
Database: GTRD 20.06
Method: at least one ChIP-seq meta-cluster of the factor in the promoter, -1000 to +100 bp from the transcription start site

Bound genes (1638):
AADAT ABCA7 ABCC11 ABCD3 ABCG1 ABL2 ABLIM3 ABT1 AC005253.1 AC008429.3 AC008735.1 AC008735.2 AC009487.1 AC009487.3 AC010198.1 AC011461.1 AC011516.1 AC011815.1 AC013394.1 AC015878.2 AC017100.1 AC021733.2 AC027307.1 AC063977.6 AC068205.2
AC068831.6 AC078802.1 AC083841.3 AC084018.2 AC091271.1 AC091588.1 AC092667.1 AC092807.3 AC093591.2 AC096649.1 AC098614.1 AC098934.4 AC100781.1 AC100835.1 AC103724.3 AC104985.2 AC106028.2 AC112220.2 AC118553.1 AC119427.1 AC125807.2 AC128687.2 AC134349.1 AC245014.3 AC245427.1
ACAD8 ACADS ACER2 ACOT11 ACOT12 ACOT13 ACSF3 ACSL3 ACSL4 ACTN1 ACTR3B ADAM9 ADAMTS7P3 ADAMTSL4 ADAMTSL5 ADAR ADGRG4 ADGRL1-AS1 ADISSP ADNP ADPRH AFF3 AFG2A AGBL4 AGO4
AGPAT3 AGPS AGPS-DT AGTPBP1 AGTR1 AHNAK AK6 AKAP1 AKAP1-DT AKAP7 AL031665.2 AL109811.4 AL121578.3 AL121823.1 AL133346.1 AL133492.1 AL136301.1 AL137026.1 AL137798.1 AL138831.1 AL138885.2 AL158055.1 AL159972.1 AL353771.1 AL355306.2
AL355472.2 AL355490.2 AL356859.1 AL359764.1 AL365295.1 AL450263.1 AL513327.1 AL592494.2 AL606468.1 AL645939.4 ALDH4A1 ALDH5A1 ALDOA ALG3 ALKBH3 ALOX15 AMMECR1 AMOT AMZ2P1 ANAPC13 ANGPTL6 ANK3 ANKRD13C ANKRD13C-DT ANKRD13D
ANKRD29 ANKRD31 ANKRD40 ANKRD50 ANXA11 AP001266.2 AP001363.2 AP003900.1 AP1M1 AP3M2 AP4E1 AP4S1 APCDD1L APCDD1L-DT APIP AQR ARFGEF3 ARHGAP36 ARHGAP44 ARHGEF11 ARHGEF12 ARHGEF4 ARID1B ARL6IP1 ARL6IP6
ARMC8 ARRDC3 ARRDC3-AS1 ARSG ASB7 ASCC2 ASS1 ASTE1 ATG4C ATL1 ATP13A1 ATP1A1 ATP1B1 ATP2B2 ATP5MC1 ATP5ME ATP5PB ATP8B2 ATRN AUTS2 B3GALNT2 B4GALNT2 B4GALT6 B4GALT7 BABAM2
BAIAP2L2 BANK1 BATF3 BAZ1A-AS1 BAZ2B BBS9 BBX BCL3 BEX1 BEX3 BICD1 BKGD BLOC1S6 BMI1 BMP6 BMS1P4 BMS1P4-AGAP5 BNIP1 BOLA2P3 BORCS5 BRAF BRI3P2 BRINP3 BRINP3-DT BRIX1
BRWD1 BTBD1 BTF3L4 BTNL12P BUB3 BUD13 BUD13-DT BX323046.1 BZW1 BZW1-AS1 C10orf53 C14orf132 C14orf39 C15orf61 C1GALT1C1 C1orf53 C2CD2L C2orf42 C2orf68 C3orf38 C4orf36 C8orf44 C8orf76 CABCOCO1 CABYR
CACHD1 CACNG5 CACYBP CALHM6 CAMK4 CAND2 CAPN12 CAPN14 CAPN15 CAPRIN2 CARD11-AS1 CARNMT1 CARTPT CASP6 CASP9 CATSPER2P1 CBFB CBLB CBR3-AS1 CCDC148 CCDC175 CCDC178 CCDC181 CCDC22 CCDC25
CCDC57 CCDC88A CCM2L CCNB2 CCNG2 CCNL1 CCNYL6 CD55 CD83 CDC14B CDC25B CDC42BPA CDC73 CDCA7L CDH18-AS1 CDIPT CDIPTOSP CDKL3 CDKL5 CELF2 CENPP CEP63 CEP95 CETN3 CETN3-AS1
CFL2 CGGBP1 CHD1 CHD7 CHGB CHIC2 CHID1 CHKA CHN2 CHRM1 CHSY1 CIBAR1 CIBAR1-DT CINP CKAP5 CKS1B CLASP2 CLDN1 CLDN16 CLDND1 CLK3 CLOCK CLPP CLPTM1 CLTC
CNBD2 CNBP CNGA1 CNOT6 CNPPD1 CNTNAP2 COCH COG5 COL21A1 COL6A4P1 COMMD6 COPS7B COQ6 COQ8A COX20 COX5A COX8C CPD CPE CPEB3 CPLX1 CPNE8 CPSF7 CPVL CREBBP
CRIPT CROCCP2 CRYBG1 CRYZ CTBS CTDSPL CTH CTLA4 CTNNA2 CTNS CTSL3P CYB561D1 CYB5A CYB5R4 CYBC1 CYKILR CYP2J2 CYP2S1 DACT3-AS1 DANCR DARS1 DBF4B DBR1 DCAF12L1 DCAF8
DCBLD2 DCLK3 DCLRE1A DCP1A DCTN1 DCTN5 DDHD1 DDHD1-DT DDHD2 DDX17 DDX21 DDX41 DDX5 DENND1B DENND2B DEPDC1 DERL3 DESI2 DGAT2-DT DHRS7 DHX40 DHX9 DIP2A DIXDC1 DLAT
DLEC1P1 DMAP1 DMXL1 DNAJB1 DNAJB11 DNAJC16 DNAJC28 DNAJC6 DNTTIP2 DOCK11 DPAGT1 DPH5 DPH5-DT DPY19L2P3 DPY19L4 DPYD DPYS DPYSL3 DRC10 DRG1 DSC2 DTD1 DTWD2 DUS4L DUSP16
DYNC1LI1 ECE2 ECT2 EEF1AKMT1 EEF1E1 EEFSEC EFCAB10 EHD3 EHMT1 EIF1B EIF2AK1 EIF2D EIF3D EIF4A1 EIF4A2 EIF5A ELL2P3 ELOA-AS1 ELP2 EMBP1 EMC7 EML1 ENO1P1 ENPP3 ENSG00000115239
ENSG00000133961 ENSG00000145979 ENSG00000177776 ENSG00000184220 ENSG00000197536 ENSG00000203321 ENSG00000213133 ENSG00000213232 ENSG00000213409 ENSG00000214041 ENSG00000214132 ENSG00000214266 ENSG00000214812 ENSG00000215156 ENSG00000215158 ENSG00000215464 ENSG00000215802 ENSG00000217372 ENSG00000220515 ENSG00000220884 ENSG00000223635 ENSG00000223745 ENSG00000223843 ENSG00000224032 ENSG00000224232
ENSG00000224311 ENSG00000224418 ENSG00000225169 ENSG00000225264 ENSG00000225427 ENSG00000226036 ENSG00000226419 ENSG00000227236 ENSG00000227398 ENSG00000227589 ENSG00000227925 ENSG00000228015 ENSG00000228191 ENSG00000228252 ENSG00000228275 ENSG00000229204 ENSG00000229388 ENSG00000229485 ENSG00000229539 ENSG00000229766 ENSG00000229931 ENSG00000230021 ENSG00000230039 ENSG00000230079 ENSG00000230216
ENSG00000230886 ENSG00000231154 ENSG00000231162 ENSG00000232549 ENSG00000232830 ENSG00000233225 ENSG00000233246 ENSG00000233328 ENSG00000233480 ENSG00000233656 ENSG00000233766 ENSG00000234233 ENSG00000234350 ENSG00000234402 ENSG00000234629 ENSG00000234636 ENSG00000236080 ENSG00000236591 ENSG00000237008 ENSG00000237099 ENSG00000237379 ENSG00000237517 ENSG00000237782 ENSG00000237922 ENSG00000238049
ENSG00000239445 ENSG00000244036 ENSG00000244153 ENSG00000244513 ENSG00000245552 ENSG00000246250 ENSG00000246560 ENSG00000248668 ENSG00000249149 ENSG00000249360 ENSG00000249494 ENSG00000250343 ENSG00000250432 ENSG00000250519 ENSG00000250538 ENSG00000250634 ENSG00000250666 ENSG00000250753 ENSG00000250913 ENSG00000250938 ENSG00000251467 ENSG00000251670 ENSG00000253477 ENSG00000253633 ENSG00000254271
ENSG00000254518 ENSG00000254732 ENSG00000254791 ENSG00000255236 ENSG00000255568 ENSG00000255835 ENSG00000255910 ENSG00000256591 ENSG00000258633 ENSG00000258740 ENSG00000258957 ENSG00000259205 ENSG00000259413 ENSG00000259461 ENSG00000259522 ENSG00000259943 ENSG00000260170 ENSG00000260342 ENSG00000260475 ENSG00000260572 ENSG00000261553 ENSG00000261886 ENSG00000262304 ENSG00000262352 ENSG00000263809
ENSG00000263917 ENSG00000264070 ENSG00000264920 ENSG00000265028 ENSG00000265342 ENSG00000266929 ENSG00000267140 ENSG00000267334 ENSG00000269038 ENSG00000269516 ENSG00000270024 ENSG00000270427 ENSG00000270856 ENSG00000271400 ENSG00000271500 ENSG00000272139 ENSG00000272297 ENSG00000272356 ENSG00000272523 ENSG00000272677 ENSG00000272888 ENSG00000272967 ENSG00000273345 ENSG00000273674 ENSG00000274430
ENSG00000274605 ENSG00000274798 ENSG00000275646 ENSG00000275945 ENSG00000276116 ENSG00000276784 ENSG00000277099 ENSG00000277112 ENSG00000277524 ENSG00000277602 ENSG00000278181 ENSG00000278773 ENSG00000279393 ENSG00000279584 ENSG00000279594 ENSG00000279799 ENSG00000279901 ENSG00000280040 ENSG00000280331 ENSG00000282501 ENSG00000282527 ENSG00000282940 ENSG00000283619 ENTPD3-AS1 EOGT
EPAS1 EPB41 EPB41L2 EPB41L4A EPHA1 EPM2A-DT ERICH3 ERN1 ERVK3-1 ETFA EVI5 EXD2 EXD3 EXOSC3 EXOSC7 EZH2 FA2H FAABTP FAAH FAF2 FAM107A FAM120C FAM133A FAM161B FAM169A
FAM174A-DT FAM181B FAM222B FAM237B FAM241B FAM86HP FAM91A1 FAM9C FANCI FAR1 FBN1 FBN1-DT FBXO10 FBXO22 FBXO43 FBXW8 FERMT1 FGD6 FGF13 FGFR1OP2 FHL1P1 FILIP1L FIRRM FITM2 FLVCR1
FLVCR1-DT FMC1-LUC7L2 FMNL3 FMR1 FMR1-AS1 FNBP1L FOXI1 FOXJ3 FOXP2 FRG1FP FRMD6-AS1 FTCDNL1 FUOM FUS FYCO1 FYN GALNT1 GALNT10 GALNT2 GAPVD1 GAS2 GASK1A GATAD2A GBA1 GBX1
GCLM GDAP2 GEMIN6 GEMIN7 GFM1 GGA2 GJC1 GJD4-AS1 GK5 GLMN GLS GLT8D2 GLUD1P3 GMCL2 GML GMPR GNB4 GNE GOLGA3 GOLGB1 GORASP2 GOT2 GPAM GPR89P GPRASP1
GPRASP2 GRAMD1C GRB2 GRINA GRK3-AS1 GRK6 GSK3B GSK3B-DT GSTA4 GSTM4 GSTO1 GTF3C3 GUK1 GVQW3 H1-4 H2AC15 H2AC25 H2BC15 H2BC26 H2BP9 H3C6 HACD3 HADH HAGLR HAND2
HAPLN1 HCFC2 HEG1 HELZ2 HERC6 HEY1 HFM1 HHAT HIRA HK3 HLCS HMCN1 HMGCR HMGN4 HMGXB3 HNRNPD HNRNPU HOXA4 HOXA9 HOXD8 HRK HS3ST5 HSF5 HSP90AA1 HSPBAP1
HTATSF1 HTR2C HTR5A HUS1B HYLS1 ID4 IDS IFNA2 IGDCC3 IGHA2 IKZF1 IL17RD IL6ST IL6ST-DT INO80C INTS13 INTS14 IPO4 IQCH-AS1 ISL1 ISL1-DT ITGA2 ITGA9-AS1 ITGAE ITGB2-AS1
JAGN1 JKAMP JMJD1C JOSD1 JPX KALRN KAT6A KATNAL1 KATNBL1 KBTBD12 KCNAB1 KCNH1 KCNJ2 KCNJ2-AS1 KCNMB4 KCTD5 KDM1B KDM3A KEAP1 KIAA1328 KIF14 KIF16B KIF3A KIRREL3 KLC2
KRT18P32 KRT18P43 KRTAP13-5P KXD1 L1TD1 L3HYPDH L3MBTL4 LACTB2-AS1 LAD1 LAMA4 LAMTOR5 LAMTOR5-AS1 LARP4 LARP6 LARP7P4 LCN8 LCORL LDHC LDLR LEFTY3P LEPR LETR1 LIFR-AS1 LIN52 LIN9
LINC00358 LINC00466 LINC00467 LINC00485 LINC00664 LINC00879 LINC01201 LINC01285 LINC01703 LINC01902 LINC01968 LINC01972 LINC02371 LINC02684 LINC02709 LINC02716 LINC02746 LINC02980 LINS1 LIPT2 LIPT2-AS1 LMBR1 LMNA LNCARSR LNP1
LOC100289230 LOC100419928 LOC100421093 LOC101927687 LOC101929566 LOC102723324 LOC105373974 LOC112267897 LOC124904411 LOC124904695 LOC124904890 LOC127814295 LOC283038 LOC645967 LOH12CR2 LONP2 LRBA LRP3 LRRC15 LRRC27 LRRC34 LRRC49 LRRC8B LRRN2 LSR
LTV1 LYNX1 LYPLAL1 LYPLAL1-DT LYST-AS1 LZIC M1AP MAGEF1 MAGI1 MAGI2 MAGI2-AS3 MAIP1 MAML1 MAN1A2 MAN1B1 MAP2 MAP3K3 MAP3K7CL MAP4K5 MAPDA MAPK1 MAPKAPK5 MAPKAPK5-AS1 MARCHF5 MARCHF8
MARK4 MARVELD2 MBD3 MBL1P MBNL1 MBOAT2 MBTD1 MCC MCCC1 MCL1 MCM3AP-AS1 MCM9 MCRIP2 MCTP2 MDH1 MECP2 MED14 MED15 MED15P9 MED18 MED23 MEF2A MEGF10 MELTF METTL5
MFNG MGAT2 MGAT4A MGLL MIA3 MIGA1 MINPP1 MIR1258 MIR137HG MIR3190 MIR3613 MIR378D2HG MIR4258 MIR4449 MIR4500HG MIR4634 MIR5087 MIR5191 MIR933 MITD1 MKRN1 MKRN2 MND1 MNT MOB1B
MOGAT1 MON2 MORC2 MORF4L1 MORF4L2 MOSPD3 MPC2 MPLKIP MRPL30 MRPL39 MRPL40 MRPL44 MRPL46 MRPL58 MRPL9 MRPS11 MRPS30 MRPS30-DT MRPS31 MST1L MT-RNR1 MT-TF MTCO3P12 MTERF4 MTF2
MTHFD1L MTNR1A MTR MTRES1 MYCBP2 MYCBP2-AS1 MYO19 MYO1B MYO9A MYSM1 N4BP3 NAAA NAGLU NAIF1 NAP1L2 NAP1L3 NAV1 NAXE NBN NCK1-DT NDFIP2 NDFIP2-AS1 NDNF NDUFA12 NDUFAF4
NDUFAF6 NDUFC2 NDUFC2-KCTD14 NDUFS7 NDUFV3 NECAB1 NEK11 NELFA NEMF NEMP2 NEMP2-DT NENF NEPRO-AS1 NET1 NFASC NFE2L2 NFIA NHLRC2 NIPAL1 NKAIN2 NKAIN3 NKAPL NLRC5 NME9 NMNAT1
NMNAT3 NMUR1 NOL4 NOL8 NOM1 NORAD NOX5 NOXA1 NPFFR1 NPHP3 NPHP3-ACAD11 NPL NPY2R NR0B1 NR1H2 NRBP1 NRG4 NRIP1 NSFL1C NSL1 NSMAF NSMCE4A NT5C3B NT5DC1 NTRK2
NUB1 NUCB2 NUDCD3 NUDT16-DT NUDT6 NUF2 NUP54 OAZ2 OAZ3 OCRL ODF2L ODR4 OFD1 OGT OLIG1 OPRD1 OPRM1 P3H2-AS1 P4HA3-AS1 PA2G4 PABPC1L PABPC5 PABPC5-AS1 PADI2 PAFAH1B1
PAFAH2 PAICS PALB2 PALM2 PALM2AKAP2 PALS2 PAM PANK2 PANK3 PARLP2 PARP10 PARP3 PARP8 PARP9 PCBD2 PCDH9 PCP4L1 PCYOX1 PDCD2 PDCD2L PDCD6IP PDE3A PDE4D PDE4D-AS1 PDE6D
PDE8A PDGFD PDHX PDIA3 PDP1 PECR PELO-AS1 PELP1 PELP1-DT PEX2 PFKFB2 PFKFB4 PGBD4 PGBD5 PGK1 PHACTR1 PHACTR2 PHC2 PHF21A PHF24 PHIP PHTF1 PIAS1 PIBF1 PIDD1
PIGP PIGQ PIGW PIP4K2C PIP5K1B PITHD1 PKP4 PLCD3 PLCXD2 PLD1 PLEKHA8 PLEKHF2 PLS1 PLSCR1 PLXDC2 PM20D2 POGLUT3 POGZ POLD3 POLE2 POLR1H POLR1HASP POLR3K POP4 POTEA
POTEH POU2AF1 PPA2 PPAT PPIL4 PPM1K PPM1K-DT PPM1L PPP1R12A PPP1R42 PPP1R8 PPP2R2B PPP2R5A PRDM4 PRDX6 PREP PRF1 PRKCA PRP4K PRPF40A PRPH PRR14L PRR4 PRRG4 PRSS42P
PRTN3 PSD4 PSEN2 PSMB1 PSMF1 PSTK PTAR1 PTBP3 PTP4A2 PTPN14 PTPRB PTPRU PYCR2 QRICH1 RAB11A RAB40A RAB4A-AS1 RAB9B RABGGTB RAD1 RAD17 RAD51D RAET1M RAG1 RALA
RALYL RANBP17 RAPGEF1 RASAL2-AS1 RASSF8 RASSF8-AS1 RBBP5 RBBP7 RBFOX2 RBKS RBM26 RBM26-AS1 RBM45 RBMXL2 RC3H1 RC3H1-DT RCAN1 RCOR3 RETREG2 REXO2 RFESD RFK RFKP3 RFKP6 RGMB-AS1
RGS12 RGS5 RGS6 RHBDD1 RHEB RHOBTB3 RHOF RHOT2 RHOV RMDN2 RMP64 RN7SK RNA5S17 RNA5SP21 RNA5SP283 RNF14 RNF150 RNF38 RNFT1-DT RNU6-587P RNVU1-14 RNVU1-21 RO60 ROBO2 ROR1
RP9 RPAP2 RPL26 RPL27AP2 RPL36AL RPL36P6 RPL37 RPRD1A RPS21 RPS21-DT RPS2P10 RPS4Y1P1 RRP9 RSAD1 RSPH3 RSPO3 RTBDN RTL8A RTL8C RTRAF RTTN RUSF1 RUSF1-DT RUVBL1 RYR2
S100A1 S100A13 SANBR SAP30-DT SAR1B SASS6 SATB1 SBF2 SCAND3 SCAND3-AS1 SCML2 SCN5A SDE2 SDHAF2 SEC62 SELENOH SENP8 SEPTIN8 SERINC5 SESN3 SESTD1 SETD2 SETMAR SF1 SF3A3
SFSWAP SFT2D2 SFTPB SFXN1 SGIP1 SGK3 SGMS1 SGO2 SGSM3 SKIDA1 SKIL SLC10A3 SLC13A3 SLC16A1 SLC16A6 SLC17A3 SLC20A2 SLC24A1 SLC25A28 SLC25A3P1 SLC25A51 SLC35A1 SLC35A3 SLC35B4 SLC35E4
SLC35F1 SLC35G1 SLC36A4 SLC37A3 SLC39A11 SLC39A6 SLC44A1 SLC4A10 SLC4A1AP SLC5A7 SLC67A2 SLC6A15 SLC71A1 SLC7A5P1 SLCO4C1 SLIT3 SMAD5 SMARCC2 SMARCD2 SMG7 SMG7-AS1 SMG9 SMIM10 SMIM10L1 SMIM10L2A
SMIM19 SMIM26 SNAP25-AS1 SNCAIP SNHG11 SNHG5 SNORA13 SNORA26 SNORD45C SNORD50B SNRNP25 SNUPN SNX2 SNX24 SNX25P1 SNX7 SOD2 SORCS1 SOS1 SP3 SPACA1 SPATA18 SPATA2 SPATS2L SPCS2
SPDL1 SPECC1L SPECC1L-ADORA2A SPIN2A SPO11 SPOUT1 SRD5A3 SRI SRP9 SRPRB SRR SRSF10 SRSF11 SRSF7 SRSF8 SSB SSBP4 SSTR3 SSU72 SSU72-AS1 SSU72P1 ST3GAL6 ST6GALNAC3 ST8SIA2 STAG2
STARD10 STARD4 STK17B STK24 STK31 STK32A STK32C STUM STX16 STX16-NPEPL1 STX18 STX18-AS1 STX6 STX8 SUB1 SUFU SUGCT SUN1 SUPT7L SUSD5 SUV39H2 SWAP70 SYMPK SYNE1 SYNGR3
SYPL2 SYT14 SYT16 SYT6 SYT9 SYTL4 TACO1 TAF1D TAF4B TAF9 TAOK2 TARDBP TASOR TATDN3 TBC1D14 TBC1D8 TBCA TBCCD1 TBK1 TBL3 TBXA2R TCERG1 TDRD7 TEAD1 TEX35
TFAP2A TFG THAP10 THAP12P3 THAP12P8 THBS3-AS1 THTPA THYN1 TIGD6 TIMM8A TIPARP TLE4 TM2D2 TM9SF3 TMBIM6 TMC5 TMEM101 TMEM109-DT TMEM114 TMEM14A TMEM167B TMEM167B-DT TMEM169 TMEM178B TMEM183A
TMEM230 TMEM260 TMEM266 TMEM31 TMEM39A TMEM41A TMEM50B TMEM64 TMT1B TMX4 TNFSF14 TOB2 TOP3B TOPAZ1 TOR1B TP53BP2 TPCN1 TPD52L1 TPGS2 TPM1 TPMT TRAM1 TRAPPC2 TRBV9 TRDMT1
TRIM14 TRIM7 TRMO TRMT13 TRPC3 TRPM3 TSEN15 TSTD3 TTC14 TTC14-DT TTC23L TTC23L-AS1 TTC7A TVP23B TXNDC12 TYW3 TYW5 UBA2 UBE2B UBE2D3 UBE2H UBE2N UBE2Z UBN2 UBQLN1
UBQLN1-AS1 UBXN4 UCHL3 UCHL5 UCP2 UGGT1 UHMK1 UHRF2 UNC5C UPF1 UPF3B UQCC6 USF2 USP13 USP24 USP30 USP33 USP37 USP39 USP4 USP7P1 VCF2 VCP VEZT VHL
VIM VIPR2 VLDLR-AS1 VPS33A VPS33B-DT VPS36 VPS37B VPS72 VTI1A WASF2 WASH3P WDPCP WDR20 WDR27 WDR3 WDR35 WDR35-DT WDR4 WDR41 WDR77 WTAP WTIP XAGE3 XBP1 XIAP
XKR8 XRRA1 YIPF4 YOD1 YTHDC1 YWHAB YWHAG YWHAZ Z93930.2 ZBED6 ZBTB18 ZBTB20 ZBTB34 ZBTB38 ZC3H14 ZC4H2 ZCCHC7 ZDHHC13 ZDHHC15 ZDHHC23 ZDHHC4 ZDHHC6 ZFAND4 ZFHX2 ZFP1
ZFP30 ZFP62 ZFTA ZHX3 ZKSCAN2 ZKSCAN2-DT ZMPSTE24 ZMYM4 ZNF100 ZNF2 ZNF24 ZNF271P ZNF280B ZNF280D ZNF292 ZNF329 ZNF345 ZNF35 ZNF354B ZNF362 ZNF383 ZNF391 ZNF514 ZNF518A ZNF518B
ZNF527 ZNF57 ZNF585B ZNF621 ZNF644 ZNF654 ZNF706 ZNF767P ZNF783 ZNF790 ZNRF2 ZSCAN30 ZSWIM4
